GO term: protein K48-linked deubiquitination
Species: Xenopus tropicalis
Database: Gene Ontology annotations
Description: A protein deubiquitination process in which a K48-linked ubiquitin chain, i.e. a polymer of ubiquitin formed by linkages between lysine residues at position 48 of the ubiquitin monomers, is removed from a protein.
Identifier: GO:0071108
Parent terms: is a protein deubiquitination
Aspect: biological process
Evidence codes: IEA electronic annotation; ISS sequence or structural similarity

Genes annotated directly (3):
- mindy3 (MINDY lysine 48 deubiquitinase 3): acts upstream of or within, IEA
- mindy4 (MINDY lysine 48 deubiquitinase 4): acts upstream of or within, IEA
- mindy4b (to MINDY family member 4): acts upstream of or within, IEA

Genes annotated directly: acts upstream of or within, ISS (4):
otud5, usp33, usp20, bap1
